# Spliceosomal complexes (SPL-C)

Organism: Drosophila melanogaster
Source: FlyBase gene groups

Spliceosome complex intermediates (SPL-INT) (145):
- CG11777 (uncharacterized protein)
- CG7483 (uncharacterized protein)
- Sf3b5 (Splicing factor 3b subunit 5)
- snRNA:U2:38ABa (small nuclear RNA U2 at 38AB a)
- snRNA:U5:38ABa (small nuclear RNA U5 at 38AB a)
- CG3511 (uncharacterized protein)
- pea (peanuts)
- CG12818 (uncharacterized protein)
- CG5986 (uncharacterized protein)
- snRNA:U2:14B (small nuclear RNA U2 at 14B)
- Smu1 (Smu1 spliceosomal factor)
- Mfap1 (Microfibril-associated protein 1)
- Prp40 (pre-mRNA processing factor 40)
- CG11839 (uncharacterized protein)
- CG6686 (uncharacterized protein)
- LSm3 (Like Sm 3)
- crn (crooked neck)
- CG15525 (uncharacterized protein)
- mdlc (midlife crisis)
- Sf3b6 (Splicing factor 3b subunit 6)
- CG6015 (uncharacterized protein)
- cyp33 (cyclophilin-33)
- CG12259 (uncharacterized protein)
- CG4935 (uncharacterized protein)
- U2A (U2A)
- Spf30 (Splicing factor 30)
- CG15432 (uncharacterized protein)
- Prp31 (Pre-mRNA processing factor 31)
- CG13625 (uncharacterized protein)
- CG10418 (uncharacterized protein)
- CG2021 (uncharacterized protein)
- CG10333 (uncharacterized protein)
- Dim1 (Dim1)
- Prp3 (Precursor RNA processing 3)
- sip1 (septin interacting protein 1)
- Prp8 (pre-mRNA processing factor 8)
- abs (abstrakt)
- SmD2 (Small ribonucleoprotein particle protein SmD2)
- snRNA:U6:96Aa (small nuclear RNA U6 at 96A a)
- mago (mago nashi)
- snRNP-U1-C (small ribonucleoprotein particle U1 subunit C)
- snRNP-U1-70K (small ribonucleoprotein particle U1 subunit 70K)
- CG16865 (uncharacterized protein)
- Sf3a2 (Splicing factor 3a subunit 2)
- snRNA:U5:23D (small nuclear RNA U5 at 23D)
- SmE (Small ribonucleoprotein particle protein SmE)
- snRNA:U6:96Ab (small nuclear RNA U6 at 96A b)
- snRNA:U5:63BC (small nuclear RNA U5 at 63BC)
- hfp (half pint)
- CG17266 (uncharacterized protein)
- snRNA:U2:34ABb (small nuclear RNA U2 at 34AB b)
- Hrb87F (Heterogeneous nuclear ribonucleoprotein at 87F)
- fand (fandango)
- Sf3b3 (Splicing factor 3b subunit 3)
- CG6610 (uncharacterized protein)
- U2af50 (U2 small nuclear riboprotein auxiliary factor 50)
- l(1)10Bb (lethal (1) 10Bb)
- CG5808 (uncharacterized protein)
- CG12343 (uncharacterized protein)
- sqd (squid)
- Slu7 (Slu7)
- CG31550 (uncharacterized protein)
- Sf3b2 (Splicing factor 3b subunit 2)
- snRNA:U6:96Ac (small nuclear RNA U6 at 96A c)
- Bin1 (Bicoid interacting protein 1)
- scaf6 (SR-related CTD associated factor 6)
- CG4119 (uncharacterized protein)
- SmB (Small ribonucleoprotein particle protein SmB)
- CG8833 (uncharacterized protein)
- CG2685 (uncharacterized protein)
- CG9344 (uncharacterized protein)
- snRNA:U1:82Eb (small nuclear RNA U1 at 82Eb)
- CG14641 (uncharacterized protein)
- ncm (nucampholin)
- snRNA:U4:38AB (small nuclear RNA U4 at 38AB)
- CG10324 (uncharacterized protein)
- noi (noisette)
- Prp6 (pre-mRNA processing factor 6)
- snRNA:U1:95Cc (small nuclear RNA U1 at 95C c)
- CG4887 (uncharacterized protein)
- beag (beag)
- snRNA:U1:95Ca (small nuclear RNA U1 at 95C a)
- Bx42 (Bx42)
- Cypl (Cyclophilin-like)
- snRNA:U5:35D (small nuclear RNA U5 at 35D)
- CG10907 (uncharacterized protein)
- CG11964 (uncharacterized protein)
- snRNA:U2:38ABb (small nuclear RNA U2 at 38AB b)
- CG31368 (uncharacterized protein)
- hoip (hoi-polloi)
- CG16890 (uncharacterized protein)
- CG10466 (uncharacterized protein)
- Prp18 (Prp18)
- snRNA:U5:34A (small nuclear RNA U5 at 34A)
- Phf5a (PHD finger protein 5a)
- Spf45 (Spf45)
- c12.1 (c12.1)
- Prp38 (pre-mRNA processing factor 38)
- CG6179 (uncharacterized protein)
- Hsc70-1 (Heat shock protein 70 cognate 1)
- BCAS2 (BCAS2)
- Prp19 (Pre-RNA processing factor 19)
- Tango4 (Transport and Golgi organization 4)
- snf (sans fille)
- snRNA:U5:14B (small nuclear RNA U5 at 14B)
- CG9667 (uncharacterized protein)
- snRNA:U1:21D (small nuclear RNA U1 at 21D)
- LSm7 (Like Sm 7)
- U4-U6-60K (U4-U6 small nuclear riboprotein factor 60K)
- CG11586 (uncharacterized protein)
- Prp5 (pre-mRNA processing factor 5)
- snRNA:U2:34ABc (small nuclear RNA U2 at 34AB c)
- cactin (cactin)
- Hrb98DE (Heterogeneous nuclear ribonucleoprotein at 98DE)
- snRNA:U5:38ABb (small nuclear RNA U5 at 38AB b)
- SmF (Small ribonucleoprotein particle protein SmF)
- SF1 (Splicing factor 1)
- Sf3b1 (Splicing factor 3b subunit 1)
- snRNA:U1:95Cb (small nuclear RNA U1 at 95C b)
- CG3225 (uncharacterized protein)
- CG17168 (uncharacterized protein)
- Cdc5 (Cell division cycle 5)
- CG17768 (uncharacterized protein)
- Sf3a1 (Splicing factor 3a subunit 1)
- U2af38 (U2 small nuclear riboprotein auxiliary factor 38)
- CG3436 (uncharacterized protein)
- CG4849 (uncharacterized protein)
- CG7974 (uncharacterized protein)
- CG9346 (uncharacterized protein)
- snRNA:U4:39B (small nuclear RNA U4 at 39B)
- Brr2 (Brr2 U5 snRNP complex subunit)
- Usp39 (Ubiquitin specific protease 39)
- Spx (Spliceosomal protein on the X)
- Cdc2rk (Cdc2-related kinase)
- SNRPG (Small nuclear ribonucleoprotein G)
- Es2 (Es2)
- SmD1 (Small ribonucleoprotein particle protein SmD1)
- Dhx15 (DEAH-box helicase 15)
- snRNA:U4:25F (small nuclear RNA U4 at 25F)
- SmD3 (Small ribonucleoprotein particle protein SmD3)
- tsu (tsunagi)
- CG4896 (uncharacterized protein)
- snRNA:U2:34ABa (small nuclear RNA U2 at 34AB a)
- CG4291 (uncharacterized protein)
- l(2)37Cb (lethal (2) 37Cb)

Spliceosomal small nuclear ribonucleoprotein particles (SNRNP) (69):
Brr2, CG10333, CG10418, CG17266, CG17768, CG2021, CG3436, CG4119, CG4849, CG6610, CG6686, CG9344, Dim1, hoip, holn1, LSm3, LSm7, noi, Phf5a, Prp3, Prp31, Prp40, Prp6, Prp8, Sf3a1,
Sf3a2, Sf3b1, Sf3b2, Sf3b3, Sf3b5, Sf3b6, SmB, SmD1, SmD2, SmD3, SmE, SmF, snf, snRNA:U1:21D, snRNA:U1:82Eb, snRNA:U1:95Ca, snRNA:U1:95Cb, snRNA:U1:95Cc, snRNA:U2:14B, snRNA:U2:34ABa, snRNA:U2:34ABb, snRNA:U2:34ABc, snRNA:U2:38ABa, snRNA:U2:38ABb, snRNA:U4:25F,
snRNA:U4:38AB, snRNA:U4:39B, snRNA:U5:14B, snRNA:U5:23D, snRNA:U5:34A, snRNA:U5:35D, snRNA:U5:38ABa, snRNA:U5:38ABb, snRNA:U5:63BC, snRNA:U6:96Aa, snRNA:U6:96Ab, snRNA:U6:96Ac, snRNP-U1-70K, snRNP-U1-C, SNRPG, Spx, U2A, U4-U6-60K, Usp39

U2 snrnp auxiliary factor (U2AF) (2):
- U2af38 (U2 small nuclear riboprotein auxiliary factor 38)
- U2af50 (U2 small nuclear riboprotein auxiliary factor 50)

Identifier: FBgg0000519
Child terms with annotated genes: Spliceosome complex intermediates (SPL-INT) (145); Spliceosomal small nuclear ribonucleoprotein particles (SNRNP) (69); U2 snrnp auxiliary factor (U2AF) (2)
